Organism: Rattus norvegicus
Source: Rat Genome Database Pathway Ontology annotations
Evidence codes: ISO sequence orthology; TAS traceable author statement

Genes annotated directly (4):
- Gna11 (G protein subunit alpha 11): ISO PMID:14624682
- Gnaq (G protein subunit alpha q): ISO PMID:14624682
- Oxtr (oxytocin receptor): TAS PMID:15821089; ISO PMID:14624682
- Oxt (oxytocin/neurophysin I prepropeptide): TAS PMID:15821089; ISO PMID:14624682

Pathway: oxytocin signaling pathway
The peptide hormone oxytocin plays a central role in parturition, lactation and sexual behavior.
Identifier: PW:0000494
Parent terms: is a peptide and protein hormone signaling pathway
